# Peripheral Neuropathy

Organism: Homo sapiens
Source: Enrichr library MAGMA Drugs and Diseases
Set type: genes mapped to variants associated with a trait
Resource: https://github.com/nybell/drugsets/tree/main/DATA/GENESETS

Genes (21):
ANO2 ATP10A CYP2D6 DRD3 FCN2 GMNN HTR2A HTR2C HTR6 INVS KMT2E MIEF2 NCAM1 NRXN1 SKIC3 SLC6A2 SLC6A3 SLC6A4 TEX10 TREML4 ZNF385D
